GPBP1 (GC-rich promoter binding protein 1)
Homo sapiens, ChEA3 tissue library, circulatory

Content: genes co-expressed with the factor in samples of this tissue

Co-expressed genes (300):
ZNF644, ARID4B, FGFR1OP2, ARID4A, DNTTIP2, RSRC2, RNF13, RBM39, PCF11, CEP162, CCDC66, ZNF567, ESCO1, CWF19L2, CLK1, PNPLA8, EPC1, ANKRD12, ZNG1B, FAM76B, USP47, CENPC, THOC2, SOD2, USP16,
NSUN6, CREBRF, ZNF136, TBC1D15, MIER1, CCNL1, RB1CC1, ELF2, BRD10, CRBN, CYLD, BDP1, DENND4A, CCDC186, CCDC82, PNRC1, LILRB4, PPIL4, CEP135, RSBN1, NDUFA5, AK9, ZNF267, RRN3P1, ERBIN,
CSPP1, RPS6KB1, FAM133B, SMC5, IGSF6, SHOC2, KMT2E, ZNF141, CLIC2, TUT4, SCAPER, IL6R, HDIP1, ZBTB43, ZBTB10, CNOT4, OR7D2, NPAT, AC004813.1, AFTPH, RCSD1, ZMYM5, CD53, AC093642.5, STXBP3,
MS4A4A, ZFYVE16, TM2D3, GNRHR2, RSBN1L, PAIP2, ZFAND6, MPHOSPH8, WTAP, CPVL, RP11-551L14.4, SEPTIN7, CAPN7, SENP6, SETD2, ERO1B, CEP85L, LCP2, CTSS, MNDA, PNRC2, GOLGB1, UBXN2A, U2SURP, NEMF,
NAA16, ATRX, SETDB2, JMJD1C, ZNF675, IFRD1, AHI1, MAP3K8, BIRC3, ANKRD49, CCDC59, CTD-2062F14.2, CEP112, BCLAF1, SCIMP, AQP9, RSF1, MIA2, ZBTB1, C1QA, IL2RG, SIRT1, TRNT1, THUMPD2, CCNT2,
SPINK9, TMEM176B, FCGR2A, SLC28A2, LY9, THUMPD1, CEP57, ZCCHC10, IRF8, TRMT13, PTPN2, CEP95, CCNH, TRIP11, KTN1, CCDC152, KMO, JMY, CLK4, SGK3, PLBD1, AKAP9, GCC2, SLTM, ZNF283,
BORCS7, SEC62, ABCB5, CNTLN, FRA10AC1, CLDND1, TRMT5, GPR82, RLF, SULT1C2, RBAK, MOSPD2, CDC37L1, KIF27, SLF1, CLEC2B, TRIM52, ZNF33A, FCGR2B, SAT1, NSRP1, XRN1, RORA, KIAA1586, SWT1,
POLK, KRIT1, KIN, BIRC2, LAMTOR3, MORC3, ZNF181, USP15, PPP1R12A, ITGAM, OR7E94P, CD74, PKD2L2, CCR5, CEP83, ZNF791, IGHVII-30-43, FOS, PIK3R5, THEMIS, PPIG, SCLT1, CASP1, CEP350, SIGLEC8,
PPP2R5C, AK6, EVI2B, BAZ1A, FAM204A, BOD1L1, SOS2, GPALPP1, FCER1G, PRPF39, RP11-849H4.2, SLAMF1, CYP20A1, G0S2, IL2RA, INTS6L, ATL2, ZNF638, UBE2D1, PAPOLG, RPL5P34, HS3ST2, HLA-DRB1, SREK1, TRAPPC6B,
RALGAPA1, MTO1, ABHD3, ZNF326, APBB1IP, SLAMF7, LPAR6, KMT5B, PLA2G7, PLGLB1, DDX50P1, C1QB, GGTA1P, YTHDC1, TNFRSF9, CA2, SCML1, SRSF10, TRMT10B, C1orf162, PAXBP1, GOLGA4, SLAMF6, CWC22, ZNF766,
PPP4R3B, RWDD1, SLFN12L, NCF2, ARID2, SAV1, B2M, XIAP, COMMD2, SNX10, BNIP2, CHD1, ACTR6, SIAH1, TNFSF14, HCAR2, DNAJB14, REL, SFMBT2, MIS18BP1, ZNF350, ITGAL, EVI2A, PRP4K, ZNF800,
YAF2, CCP110, TVP23C, PLEK, MED4, FNIP2, GLRX, HLA-DPB1, AUTS2, ZNF554, N4BP2L1, VPS36, ID2, PEX1, MPHOSPH9, CTDSPL2, ITGAX, HLA-DMB, MTND1P23, NBN, ALG13, SDS, ANKRD10, HLA-DPA1, PPP4R3A
